TXNDC17 (Homo sapiens): relations recorded in MSigDB transcription factor motif sets

TXNDC17 has its expression controlled by ETS2; TFCP2.